PKC412
Homo sapiens, KEA3, KinomeScan library

Content: kinases bound by a drug in KINOMEscan assays

Kinases bound (5):
- EGFR (epidermal growth factor receptor)
- FLT3 (fms related receptor tyrosine kinase 3)
- KIT (KIT proto-oncogene, receptor tyrosine kinase)
- PKN1 (protein kinase N1)
- TBK1 (TANK binding kinase 1)
